# ZMAT4 (zinc finger matrin-type 4)

Organism: Homo sapiens
Source: ChEA3 tissue library, circulatory
Content: genes co-expressed with the factor in samples of this tissue

Co-expressed genes (300):
LACC1, FAP, NPR3, TIMM8AP1, RP11-65B7.2, HSD11B1, DPP4, ANKRA2, FGF7, FST, ENOX1, LRRC17, OR52A5, AC090094.1, CFAP43, EEF1B2P3, CFAP58, DNAJC1, SLC39A6, MAP4K3, OPN1SW, ADAMTS3, DNAI3, RP11-397J20.1, FER1L6,
SERF1AP1, AC016577.1, CXCL6, LIPM, PTER, CDKL4, DCT, UGGT2, SEMA3E, RPL13AP5, LCA5, ADAMTS6, IL36RN, ITGB1P1, IL36B, PAPPA2, FUT8, GAGE12F, GAGE12G, AP4E1, LRRC15, DNAJC25, ATP7B, LIPJ, KRCC1,
LPAR1, C10orf53, AL022397.1, SPIN3, MYH15, ZKSCAN8P1, LIPK, APLF, DARS1, SAR1A, AGA, IQUB, TMSB4XP6, ADD3, HEPH, STC1, ECM1P1, OVCH1, KRTAP10-10, AC005255.3, TREML2, DDR2, PIERCE2, ZNF354B, FIP1L1,
ADGRF4, AC026348.1, LIMA1, NR3C1, FAM218A, IL24, LNP1, RP11-159D12.5, STEAP2, PIGCP1, BICC1, ST3GAL1, IFT57, BTBD8, C21orf140, DEPDC7, MSX2, COMMD3-BMI1, NUCB2, TTC8, RP11-266K4.1, GOLGA5, LGR4, IMPACT, CTD-3018O17.5,
BBOF1, HMGB1P31, DORIP1, MAP9, CLDN12, DCAF6, MAN1A1, JRKL, NPY4R2, TRIQK, RP11-611O2.3, URI1, ANKRD31, CTB-79E8.3, CRABP2, FKBP9, RPGRIP1L, IFT74, TIMMDC1, SNX24, BBS7, ETAA1, CCL11, DAZ4, IL1R1,
RP11-432B6.3, SCRN3, CEP120, ASAH2B, NFYB, BMI1, P4HA1, ERCC5, TVP23B, OSBPL8, ATP13A3, OPTN, SUPT3H, PHLDA1, SI, DYNC2H1, SPOCK3, EBAG9, REXO2, RAB23, ZNF311, LMAN1, CFH, NHS, ZNF25,
APPL2, RTL3, TBC1D23, CD68, GOPC, PDGFRA, PPFIBP2, TRPA1, UGCG, B4GALT4, EMC2, AC009120.3, CCDC80, ABCA1, SPAM1, CA12, NEK7, CFAP300, PRPF18, PRKCI, CCPG1, UGP2, SLC22A15, ATP2C1, KIZ,
RP11-466H18.1, SSX2IP, USO1, ARL1, ELMOD2, MMP3, SHOX2, SCG5, PRKAA1, SCFD1, XPOT, GLIPR1, PAPPA, VN1R10P, RASSF8, LNPK, TRMT11, PRR16, FAS, UST, ADAM9, KRTAP21-4P, CFAP36, OR5AS1, MSANTD4,
DEPTOR, CALU, LZTFL1, FRMPD4, POPDC3, FRG1CP, AZI2, CCDC136, GORAB, WDR44, SYNC, NUDT12, CATSPERE, SLC30A9, CCL7, ZBED11, PID1, C1S, FSIP1, KRT8P38, UBE2D3P3, IFT38, BCL2L2-PABPN1, IFT80, KYAT3,
AC016700.6, CATSPERT, RGPD8, OR6C2, AADAC, L3HYPDH, IL20RB, DSEL, NRBF2, MILR1, TUT7, FAM3C2P, ANKRD13A, GXYLT2, TMEM263, DTWD1, PAK3, IFT70A, HIF1A, KCND2, CETN3, PSD3, FAM114A1, GLT8D2, RP11-339B21.8,
PMS2P6, OLFML3, RP11-195C7.3, TMEM254, ARFGAP3, CPS1, PIGK, TMEM134, AC108463.2, BLTP3B, ELOVL2, RASA2, FGF2, UBXN8, PF4V1, STXBP5, AMMECR1, IRF2, RAB3GAP1, DNTT, CTC-471F3.5, LAMC1, MDFIC, ALDH1L2, CFB,
CTB-55P19.1, MAGEF1, TOPAZ1, IL33, C3, PANX1, SATB2, RP11-366M4.11, RP4-631H13.6, HDDC2, MYO1B, CEP63, SERINC3, UMAD1, MTATP6P14, STAM2, MCEE, COL5A2, RCAN1, CPD, GOLGA8Q, MTND5P18, CD200, OR5M11, USP40
